Phenotype: abnormal pontine flexure morphology
Species: Mus musculus
Database: Mouse Genome Informatics, Mammalian Phenotype annotations of single-gene genotypes
Description: any structural anomaly of the dorsally concave bend of the embryonic rhombencephalon that produces a thinning of the roof of the pons and medulla oblongata and defines the boundary between the metencephalon and myelencephalon in the embryo
Identifier: MP:0000844
Synonyms: abnormal (embryonic) hindbrain flexure morphology; abnormal basicranial flexure morphology; abnormal pontal flexure morphology; abnormal transverse rhombencephalic flexure morphology
Parent terms: is a abnormal hindbrain morphology; is a abnormal hindbrain development

Genes whose perturbation gives this phenotype (2):
- Erbb3 (erb-b2 receptor tyrosine kinase 3): Erbb3<tm1Gne>/Erbb3<tm1Gne> PMID:9362461
- Adam10 (a disintegrin and metallopeptidase domain 10): Adam10<tm1Psa>/Adam10<tm1Psa> PMID:12354787
